Organism: Homo sapiens
Source: Enrichr library Rummagene signatures
Set type: gene sets mined from supplementary tables of open-access papers
Resource: https://rummagene.com/

Labelled up (518):
ABCC4, ACACA, ACBD3, ACLY, ACP1, ACSL3, ACSL4, ACTL6A, ADAM9, ADNP, ADSL, ADSS2, AFP, AGFG1, AGO2, AIDA, AKR1B10, AKR1B15, AKR1C1, AKR1C2, AKR1C3, AKR1C4, ALDOA, ANP32E, ANXA2,
ANXA2P2, ARMC1, ASNS, ASPH, ASPM, ATAD2, ATIC, ATP1B3, ATP6V1C1, AURKA, AZIN1, BAG2, BIRC5, BLVRA, BOLA2, BOLA2B, BOP1, BTBD3, BTG3, BTRC, BUB1B, BUB3, CA12, CACYBP, CAMSAP2,
CANT1, CANX, CAP2, CAPG, CBX1, CCL20, CCNA2, CCNB1, CCNB2, CCNE2, CCT2, CCT3, CCT5, CCT6A, CDC123, CDC20, CDC23, CDC7, CDK1, CDK4, CDK7, CDKN2A, CDKN2C, CDKN3, CENPA,
CENPF, CENPU, CHD1L, CHD7, CKAP2, CKAP4, CKAP5, CKLF, CKS1B, CKS2, CLGN, CLIC1, CLN3, CNIH4, CNPY2, COCH, COG2, COG5, COL15A1, COL1A2, COL2A1, COL4A1, COL4A2, COL5A2, CPD,
CPSF6, CSE1L, CSTB, CTSA, DAP3, DBF4, DDX39A, DEK, DESI2, DKC1, DKK1, DLG5, DLGAP5, DLK1, DNAJC2, DNAJC6, DNAJC9, DNMT1, DR1, DTL, DTYMK, DUSP12, E2F3, ECT2, EEF1E1,
ELOC, ELOVL2, EMC2, ENAH, ENO1, ENPP2, ENPP4, EPRS1, EZH2, FADS1, FAM50A, FANCI, FBL, FDPS, FEN1, FKBP11, FOXM1, G6PD, GABRE, GBP1, GBP2, GBP3, GGPS1, GINS1, GJA1,
GLRX3, GLS, GM2A, GMFB, GMNN, GMPS, GNPAT, GNS, GOLM1, GOLPH3L, GOLT1B, GPC3, GTPBP4, GYG1, H2AX, H2AZ1, H2AZ2, HAT1, HEATR1, HELLS, HEY1, HIC2, HJURP, HLTF, HMGA1,
HMGB2, HMMR, HNRNPA3, HNRNPR, HOMER1, HS2ST1, HSP90AB1, HSP90AB3P, HSPA13, HSPA14, HSPA4, HSPH1, IGF2BP2, IGF2BP3, IGSF3, ILF2, ILF3, IMPDH2, INAVA, INTS7, INTS8, IRAK1, ISG20L2, ITGA6, ITGB1BP1,
ITGB3BP, JPT1, KDELR3, KDM5B, KHDC4, KIF20A, KIF2C, KIF4A, KIF4B, KLHL23, KNTC1, KPNA2, LAGE3, LAMC1, LANCL1, LAPTM4B, LBR, LCN2, LGALS3, LGALS8, LGR5, LMNA, LPCAT1, LPGAT1, LRRC1,
LRRC59, LSM4, LYRM4, MACROH2A1, MAD2L1, MAGEA1, MAGEA10, MAGEA11, MAGEA12, MAGEA2, MAGEA2B, MAGEA3, MAGEA4, MAGEA6, MAGEA8, MAGEA9, MAGEA9B, MAP4K4, MAPK1, MAPK9, MAPRE1, MARCKS, MCM2, MCM3, MCM4,
MCM5, MCM6, MCM7, MDK, ME1, MEIS3, MEIS3P1, MEIS3P2, MELK, MEP1A, METTL5, MID1IP1, MKI67, MMD, MMP12, MMP9, MOB4, MOSPD1, MPZL1, MRPL13, MRPL42, MRPL9, MRPS17, MSH2, MTR,
MUC13, MYO5C, NAP1L1, NCAPG, NDC80, NDRG1, NEB, NECAB3, NEDD4L, NEK2, NEK7, NELFE, NEU1, NME1, NOL7, NOP56, NPC1, NPM1, NQO1, NRAS, NSD2, NT5DC2, NTAQ1, NUP107, NUP133,
NUP155, NUP205, NUP37, NUSAP1, ODC1, OLA1, ORMDL2, P4HA2, PAIP1, PARP1, PARP12, PBK, PCLAF, PCNA, PCOLCE2, PDCD2, PDGFA, PDIA6, PDZK1IP1, PEA15, PEG10, PFDN4, PHLDA2, PIGC, PIR,
PKM, PLCB1, PLEKHF2, PLP2, PLPPR1, PLVAP, PLXNC1, PNMA1, PNO1, PODXL, POGK, POLE2, POLR2K, POLR3C, PRC1, PRCC, PRELID3B, PRIM1, PRKDC, PRMT3, PRP4K, PSMB4, PSMD10, PSMD14, PSMD4,
PSME3, PSPH, PTTG1, PTTG2, PTTG3P, PUS7, RAB29, RABIF, RACGAP1, RAD21, RAD51AP1, RALA, RAN, RAP2A, RBBP8, RBCK1, RBM12, RBM3, RBM34, RCN2, REG3A, REG3G, RFC1, RFC3, RFC4,
RFK, RFX5, RGS5, RHEB, RMI1, RNF187, ROBO1, RPN2, RPS21, RPS6KC1, RRAGD, RRM1, RRM2, RRP15, RRS1, S100A10, SAC3D1, SAE1, SCAMP3, SCNM1, SCRIB, SDF2L1, SEC23B, SERPINB1, SERPINI1,
SF3B4, SFN, SGCE, SINHCAF, SLBP, SLC12A4, SLC1A4, SLC38A6, SLC6A8, SLC7A1, SMARCA4, SMARCC1, SMC3, SMC4, SMYD3, SNRPB, SNRPD1, SNRPD2, SNRPE, SOBP, SOX4, SOX9, SPAG5, SPARC, SPINK1,
SPON2, SPP1, SQLE, SQSTM1, SRI, SSR1, SSR2, SSX1, SSX2, SSX2B, SSX3, SSX4, SSX4B, SSX5, SSX6P, SSX7, SSX8P, SSX9P, STAM, STIP1, STK39, STMN1, SUB1, SUCO, SULT1C2,
SUZ12, SYNCRIP, SYNJ2, SYPL1, TACC3, TAF9, TARBP1, TASOR, TBC1D16, TBCE, TCEAL9, TFPI, TFRC, TKT, TM4SF1, TMCO1, TMED3, TMEM106C, TMEM38B, TMEM97, TMPO, TOMM20, TOP2A, TOPBP1, TOX3,
TP53BP2, TPD52, TPGS2, TPRKB, TPX2, TRIM24, TRIM37, TRIP13, TTC13, TTK, TUBA1B, TUBA1C, TUBB2A, TUBG1, TUFT1, TXNDC9, TXNRD1, TYMS, UBA2, UBAP2L, UBD, UBE2C, UBE2Q1, UBR5, UCHL5,
UCK2, USP1, UTP18, UTP25, UXS1, VBP1, VCAN, VIL1, VPS45, VPS72, VRK1, WASHC5, WDR12, XPOT, YWHAB, YWHAH, YWHAZ, ZWINT

Set: PMC9579367-Table 1.xlsx-GSE14520 UP-Gene Symbol
Study: PMC9579367, GSE14520
